Disease: fundus albipunctatus
Species: Danio rerio
Database: Alliance of Genome Resources disease annotations
Description: A fundus dystrophy that is characterized by discrete uniform white dots over the entire fundus with greatest density in the midperiphery and no macular involvement.
Identifier: DOID:11105
Synonyms: pigmentary retinal dystrophy; RDH5-RELATED DISORDERS
Parent terms: is a retinal disease; is a fundus dystrophy
Evidence codes: IEA electronic annotation; TAS traceable author statement

Associated genes (9):
- prph2b (peripherin 2b (retinal degeneration, slow)): implicated via orthology, IEA based on PRPH2 (Hsa)
- rho (rhodopsin): implicated via orthology, IEA based on RHO (Hsa)
- mfrp (membrane frizzled-related protein): implicated via orthology, IEA based on Mfrp (Mmu)
- exorh (extra-ocular rhodopsin): implicated via orthology, IEA based on RHO (Hsa)
- prph2a (peripherin 2a (retinal degeneration, slow)): implicated via orthology, IEA based on PRPH2 (Hsa)
- rlbp1a (retinaldehyde binding protein 1a): implicated, TAS (zh8) PMID:34668483 | implicated via orthology, IEA based on RLBP1 (Hsa)
- rlbp1b (retinaldehyde binding protein 1b): implicated via orthology, IEA based on RLBP1 (Hsa)
- rhol (rhodopsin, like): implicated via orthology, IEA based on RHO (Hsa)
- rdh5 (retinol dehydrogenase 5 (11-cis/9-cis)): implicated via orthology, IEA based on RDH5 (Hsa)
